Transcription factor: KMT2B (lysine methyltransferase 2B)
Organism: Homo sapiens
Source: TFLink, small- and large-scale evidence (part 3 of 5)

Targets, continued:
ISCU, ISG15, ISG20, ISG20L2, ISL1, ISL2, ISLR2, ISM1, ISM2, ISOC1, ISOC2, IST1, ISY1, ISYNA1, ITCH, ITFG1, ITFG2, ITGA1, ITGA10, ITGA2, ITGA2B, ITGA3, ITGA4, ITGA5, ITGA6,
ITGA7, ITGA9, ITGAE, ITGAL, ITGAM, ITGAV, ITGAX, ITGB1, ITGB1BP1, ITGB1BP2, ITGB2, ITGB3, ITGB3BP, ITGB4, ITGB5, ITGB7, ITGB8, ITIH1, ITIH2, ITIH4, ITIH6, ITK, ITLN2, ITM2B, ITM2C,
ITPA, ITPK1, ITPKA, ITPKB, ITPKC, ITPR1, ITPR2, ITPR3, ITPRID2, ITPRIP, ITPRIPL1, ITPRIPL2, ITSN1, ITSN2, IVD, IVL, IVNS1ABP, IWS1, IZUMO1, IZUMO4, JADE1, JADE2, JADE3, JAG1, JAG2,
JAGN1, JAK1, JAK2, JAK3, JAKMIP1, JAKMIP2, JAKMIP3, JAM2, JAM3, JAML, JARID2, JAZF1, JCAD, JCHAIN, JDP2, JHY, JKAMP, JMJD1C, JMJD4, JMJD6, JMJD7, JMJD8, JMY, JOSD1, JOSD2,
JPH1, JPH2, JPH3, JPH4, JPT1, JPT2, JRK, JRKL, JSRP1, JTB, JUN, JUNB, JUND, JUP, KALRN, KANK1, KANK2, KANK3, KANSL1, KANSL1L, KANSL2, KANSL3, KANTR, KARS1, KASH5,
KAT14, KAT2A, KAT2B, KAT5, KAT6A, KAT6B, KAT7, KAT8, KATNA1, KATNAL1, KATNAL2, KATNB1, KATNBL1, KATNIP, KAZALD1, KAZN, KBTBD11, KBTBD13, KBTBD2, KBTBD3, KBTBD4, KBTBD6, KBTBD7, KBTBD8, KCMF1,
KCNA3, KCNA6, KCNAB1, KCNAB2, KCNB1, KCNB2, KCNC1, KCNC2, KCNC3, KCNC4, KCND1, KCND3, KCNE1, KCNE3, KCNG1, KCNG3, KCNH1, KCNH2, KCNH3, KCNH4, KCNH6, KCNH7, KCNIP2, KCNIP3, KCNIP4,
KCNJ10, KCNJ11, KCNJ2, KCNJ3, KCNJ4, KCNJ5-AS1, KCNJ9, KCNK1, KCNK10, KCNK12, KCNK13, KCNK17, KCNK5, KCNK6, KCNK9, KCNMA1, KCNMB3, KCNMB4, KCNN1, KCNN2, KCNN3, KCNN4, KCNQ1, KCNQ2, KCNQ3,
KCNQ4, KCNQ5, KCNT2, KCP, KCTD1, KCTD10, KCTD11, KCTD12, KCTD13, KCTD14, KCTD15, KCTD16, KCTD17, KCTD18, KCTD19, KCTD2, KCTD20, KCTD21, KCTD3, KCTD5, KCTD6, KCTD7, KCTD8, KCTD9, KDELR1,
KDELR2, KDELR3, KDF1, KDM1A, KDM1B, KDM2A, KDM2B, KDM3A, KDM3B, KDM4A, KDM4B, KDM4C, KDM4D, KDM5A, KDM5B, KDM5C, KDM5D, KDM6A, KDM6B, KDM7A, KDM8, KDSR, KEAP1, KEL, KGD4,
KHDC1, KHDC4, KHDRBS1, KHDRBS2, KHDRBS3, KHK, KHNYN, KHSRP, KIAA0040, KIAA0232, KIAA0319, KIAA0319L, KIAA0513, KIAA0586, KIAA0753, KIAA0825, KIAA0930, KIAA1143, KIAA1191, KIAA1217, KIAA1328, KIAA1549, KIAA1586, KIAA1614, KIAA1671,
KIAA1958, KIAA2012, KIAA2013, KICS2, KIDINS220, KIF11, KIF13A, KIF13B, KIF14, KIF15, KIF16B, KIF17, KIF18A, KIF18B, KIF1A, KIF1B, KIF1C, KIF20A, KIF20B, KIF21A, KIF21B, KIF22, KIF23, KIF25, KIF26A,
KIF26B, KIF27, KIF2A, KIF2C, KIF3A, KIF3B, KIF3C, KIF4A, KIF5B, KIF6, KIF7, KIF9, KIFAP3, KIFBP, KIFC1, KIFC2, KIFC3, KIN, KIR3DX1, KIRREL1, KIRREL2, KIRREL3, KISS1R, KITLG, KIZ,
KL, KLB, KLC1, KLC2, KLC4, KLF10, KLF11, KLF13, KLF14, KLF15, KLF16, KLF2, KLF3, KLF4, KLF5, KLF6, KLF7, KLHDC1, KLHDC10, KLHDC2, KLHDC3, KLHDC4, KLHDC7A, KLHDC8A, KLHDC8B,
KLHDC9, KLHL11, KLHL12, KLHL13, KLHL14, KLHL17, KLHL18, KLHL2, KLHL20, KLHL21, KLHL22, KLHL23, KLHL24, KLHL25, KLHL26, KLHL27, KLHL28, KLHL29, KLHL3, KLHL30, KLHL32, KLHL36, KLHL38, KLHL41, KLHL42,
KLHL5, KLHL6, KLHL7, KLHL8, KLHL9, KLK10, KLK13, KLK2, KLK4, KLK6, KLK7, KLK8, KLLN, KLRC2, KLRC3, KLRC4-KLRK1, KLRG1, KLRG2, KLRK1, KMO, KMT2A, KMT2B, KMT2C, KMT2D, KMT2E,
KMT5A, KMT5B, KMT5C, KNDC1, KNL1, KNOP1, KNSTRN, KNTC1, KPNA1, KPNA2, KPNA3, KPNA4, KPNA5, KPNA6, KPNA7, KPNB1, KPTN, KRABD2, KRABD3, KRABD4, KRABD5, KRAS, KRCC1, KREMEN1, KREMEN2,
KRI1, KRIT1, KRR1, KRT10, KRT10-AS1, KRT13, KRT14, KRT15, KRT16, KRT17, KRT18, KRT19, KRT2, KRT20, KRT222, KRT23, KRT27, KRT3, KRT36, KRT4, KRT5, KRT7, KRT8, KRT80, KRTAP10-6,
KRTAP12-2, KRTAP19-1, KRTAP2-3, KRTAP2-4, KRTAP20-4, KRTAP21-3, KRTAP3-2, KRTAP4-11, KRTAP4-2, KRTAP4-9, KRTAP5-10, KRTAP5-5, KRTAP6-2, KRTAP9-2, KRTCAP2, KRTCAP3, KRTDAP, KSR1, KSR2, KTI12, KTN1, KXD1, KYAT1, KYAT3, L1CAM,
L2HGDH, L3HYPDH, L3MBTL1, L3MBTL2, L3MBTL3, L3MBTL4, LACC1, LACTB, LACTB2, LAD1, LAG3, LAGE3, LAIR1, LAIR2, LAMA2, LAMA3, LAMA4, LAMA5, LAMB1, LAMB2, LAMB3, LAMC1, LAMC2, LAMP1, LAMP2,
LAMP3, LAMTOR1, LAMTOR2, LAMTOR3, LAMTOR4, LAMTOR5, LANCL1, LANCL2, LAP3, LAPTM4A, LAPTM4B, LARGE1, LARGE2, LARP1, LARP1B, LARP4, LARP4B, LARP6, LARP7, LARS1, LARS2, LAS1L, LASP1, LAT, LAT2,
LATS1, LATS2, LAX1, LAYN, LBH, LBHD1, LBHD2, LBR, LBX1, LBX2, LCA5, LCA5L, LCAT, LCE2A, LCE3E, LCE4A, LCE5A, LCK, LCLAT1, LCMT1, LCMT2, LCN15, LCN2, LCN8, LCOR,
LCORL, LCP1, LCP2, LCTL, LDAF1, LDAH, LDB1, LDB3, LDHA, LDHB, LDHC, LDHD, LDLR, LDLRAD3, LDLRAD4, LDLRAP1, LECT2, LEF1, LEKR1, LEMD1, LEMD2, LEMD3, LENG1, LENG8, LEO1,
LEPR, LEPROT, LEPROTL1, LETM1, LETM2, LETMD1, LFNG, LGALS1, LGALS2, LGALS3, LGALS3BP, LGALS8, LGALS9, LGALS9C, LGALSL, LGI1, LGI2, LGI3, LGI4, LGMN, LGR4, LGR5, LGR6, LHB, LHFPL1,
LHFPL2, LHFPL4, LHFPL5, LHFPL6, LHPP, LHX2, LHX3, LHX4, LHX6, LIAS, LIAT1, LIF, LIFR, LIG1, LIG3, LIG4, LILRA1, LILRA2, LILRA4, LILRA5, LILRB1, LILRB2, LILRB3, LILRB4, LIMA1,
LIMCH1, LIMD1, LIMD2, LIME1, LIMK1, LIMK2, LIMS1, LIMS2, LIN28B, LIN37, LIN52, LIN54, LIN7A, LIN7B, LIN7C, LIN9, LINC02961, LINC03040, LINC03041, LINGO1, LINS1, LIPA, LIPC, LIPE, LIPF,
LIPG, LIPH, LIPT1, LIPT2, LITAF, LIX1L, LLGL1, LLGL2, LLPH, LMAN1, LMAN1L, LMAN2, LMAN2L, LMBR1, LMBR1L, LMBRD1, LMBRD2, LMCD1, LMF1, LMF2, LMLN, LMNA, LMNB1, LMNB2, LMNTD1,
LMNTD2, LMO1, LMO2, LMO3, LMO4, LMO7, LMO7DN, LMOD1, LMTK1, LMTK2, LMTK3, LMX1B, LNP1, LNPEP, LNPK, LNX2, LOC100505841, LOC102723971, LOC102724159, LOC102724594, LOC441493, LOC645967, LOC730098, LONP1, LONP2,
LONRF1, LONRF3, LOX, LOXHD1, LOXL1, LOXL2, LOXL3, LOXL4, LPAR1, LPAR2, LPAR3, LPAR5, LPAR6, LPCAT1, LPCAT3, LPCAT4, LPGAT1, LPIN1, LPIN2, LPIN3, LPO, LPP, LPXN, LRAT, LRATD2,
LRBA, LRCH1, LRCH3, LRCH4, LRCOL1, LRFN2, LRFN3, LRFN4, LRFN5, LRG1, LRGUK, LRIF1, LRIG1, LRIG2, LRIG3, LRMDA, LRP1, LRP10, LRP11, LRP12, LRP1B, LRP2, LRP2BP, LRP3, LRP4,
LRP5, LRP5L, LRP6, LRP8, LRPAP1, LRPPRC, LRR1, LRRC1, LRRC10B, LRRC14, LRRC14B, LRRC15, LRRC17, LRRC2, LRRC20, LRRC23, LRRC24, LRRC25, LRRC27, LRRC28, LRRC31, LRRC32, LRRC34, LRRC36, LRRC37A,
LRRC37A3, LRRC37B, LRRC4, LRRC40, LRRC41, LRRC42, LRRC45, LRRC46, LRRC47, LRRC49, LRRC4C, LRRC52, LRRC56, LRRC57, LRRC58, LRRC59, LRRC61, LRRC63, LRRC7, LRRC70, LRRC71, LRRC73, LRRC74A, LRRC74B, LRRC75A,
LRRC75B, LRRC8A, LRRC8B, LRRC8C, LRRC8D, LRRC9, LRRCC1, LRRD1, LRRFIP1, LRRFIP2, LRRIQ1, LRRIQ3, LRRK1, LRRK2, LRRN4CL, LRRTM4, LRSAM1, LRTM1, LRTOMT, LRWD1, LSAMP, LSG1, LSM1, LSM10, LSM11,
LSM12, LSM14A, LSM14B, LSM2, LSM3, LSM4, LSM5, LSM6, LSM7, LSM8, LSP1, LSR, LSS, LST1, LTA4H, LTAP1, LTB, LTB4R, LTB4R2, LTBP1, LTBP2, LTBP3, LTBP4, LTBR, LTK,
LTN1, LTO1, LTV1, LUC7L, LUC7L2, LUC7L3, LUM, LURAP1, LURAP1L, LUZP1, LXN, LY6D, LY6E, LY6G5C, LY6G6D, LY6G6E, LY6K, LY86, LY9, LYAR, LYL1, LYLDT1, LYN, LYNX1, LYPD1,
LYPD3, LYPD5, LYPD6, LYPD6B, LYPLA1, LYPLA2, LYPLAL1, LYRM1, LYRM2, LYRM4, LYRM7, LYRM9, LYSET, LYSMD1, LYSMD2, LYSMD3, LYSMD4, LYST, LYZ, LZIC, LZTFL1, LZTR1, LZTS1, LZTS2, LZTS3,
M1AP, M6PR, MAB21L3, MAB21L4, MACC1, MACF1, MACIR, MACO1, MACROD1, MACROD2, MACROH2A1, MACROH2A2, MAD1L1, MAD2L1, MAD2L1BP, MAD2L2, MADCAM1, MADD, MAEA, MAF, MAF1, MAFA, MAFB, MAFF, MAFG,
MAFK, MAG, MAGEA12, MAGEA4, MAGED1, MAGED2, MAGEF1, MAGEH1, MAGEL2, MAGI1, MAGI2, MAGI3, MAGIX, MAGOH, MAGOHB, MAGT1, MAIP1, MAK, MAK16, MALL, MALSU1, MALT1, MAMDC4, MAML1, MAML2,
MAML3, MAMLD1, MAMSTR, MAN1A1, MAN1A2, MAN1B1, MAN1C1, MAN2A1, MAN2A2, MAN2B1, MAN2B2, MAN2C1, MANBA, MANBAL, MANEAL, MANF, MANSC1, MAOA, MAP1A, MAP1B, MAP1LC3A, MAP1LC3B, MAP1LC3B2, MAP1S, MAP2,
MAP2K1, MAP2K2, MAP2K3, MAP2K4, MAP2K5, MAP2K6, MAP2K7, MAP3K1, MAP3K10, MAP3K11, MAP3K12, MAP3K13, MAP3K14, MAP3K15, MAP3K2, MAP3K20, MAP3K21, MAP3K3, MAP3K4, MAP3K5, MAP3K6, MAP3K7, MAP3K7CL, MAP3K8, MAP3K9,
MAP4, MAP4K1, MAP4K2, MAP4K3, MAP4K4, MAP4K5, MAP6D1, MAP7, MAP7D1, MAP7D3, MAP9, MAPDA, MAPK1, MAPK10, MAPK11, MAPK12, MAPK13, MAPK14, MAPK15, MAPK1IP1L, MAPK3, MAPK4, MAPK6, MAPK7, MAPK8,
MAPK8IP1, MAPK8IP2, MAPK8IP3, MAPK9, MAPKAP1, MAPKAPK2, MAPKAPK3, MAPKAPK5, MAPKBP1, MAPRE1, MAPRE2, MAPRE3, MAPT, MARCHF1, MARCHF10, MARCHF2, MARCHF3, MARCHF4, MARCHF5, MARCHF6, MARCHF7, MARCHF8, MARCHF9, MARCKS, MARF1,
MARK1, MARK2, MARK3, MARK4, MARS1, MARS2, MARVELD1, MARVELD2, MARVELD3, MASP1, MASP2, MAST1, MAST2, MAST3, MAST4, MASTL, MAT1A, MAT2A, MAT2B, MATCAP1, MATCAP2, MATK, MATN2, MATN3, MATR3,
MAU2, MAVS, MAX, MAZ, MB, MB21D2, MBD1, MBD2, MBD3, MBD3L1, MBD4, MBD5, MBD6, MBIP, MBLAC1, MBLAC2, MBNL1, MBNL2, MBNL3, MBOAT1, MBOAT2, MBOAT7, MBP, MBTD1, MBTPS1,
MBTPS2, MC1R, MC5R, MCAM, MCAT, MCC, MCCC1, MCCC2, MCEE, MCEMP1, MCF2L, MCF2L2, MCFD2, MCIDAS, MCL1, MCM10, MCM2, MCM3, MCM3AP, MCM4, MCM5, MCM6, MCM7, MCM8, MCM9,
MCMBP, MCMDC2, MCOLN1, MCOLN2, MCOLN3, MCPH1, MCRIP1, MCRIP2, MCRS1, MCTP1, MCTP2, MCTS1, MCU, MCUB, MCUR1, MDC1, MDFI, MDFIC, MDGA1, MDGA2, MDH1, MDH1B, MDH2, MDK, MDM2,
MDM4, MDN1, MDP1, ME1, ME2, MEA1, MEAF6, MEAK7, MECOM, MECP2, MECR, MED1, MED10, MED11, MED12, MED12L, MED13, MED13L, MED14, MED15, MED16, MED17, MED18, MED19, MED20,
MED21, MED22, MED23, MED24, MED25, MED26, MED27, MED28, MED29, MED30, MED31, MED4, MED6, MED7, MED8, MED9, MEF2A, MEF2B, MEF2C, MEF2D, MEFV, MEGF10, MEGF11, MEGF6, MEGF8,
MEGF9, MEI1, MEIG1, MEIKIN, MEIOB, MEIOC, MEIS1, MEIS2, MELK, MELTF, MEMO1, MEN1, MEOX1, MEPCE, MERTK, MESD, MESP1, MEST, MET, METAP1, METAP1D, METAP2, METRN, METRNL, METTL1,
METTL13, METTL14, METTL15, METTL16, METTL17, METTL18, METTL21A, METTL22, METTL23, METTL24, METTL25, METTL25B, METTL26, METTL27, METTL2A, METTL2B, METTL3, METTL4, METTL5, METTL6, METTL8, METTL9, MEX3A, MEX3B, MEX3C,
MEX3D, MFAP1, MFAP2, MFAP3, MFAP3L, MFAP4, MFAP5, MFF, MFGE8, MFHAS1, MFN1, MFN2, MFNG, MFSD1, MFSD11, MFSD12, MFSD2A, MFSD6, MFSD8, MGA, MGAM2, MGAT1, MGAT2, MGAT3, MGAT4A,
MGAT4B, MGAT5, MGAT5B, MGLL, MGME1, MGMT, MGP, MGRN1, MGST1, MGST2, MGST3, MIA, MIA2, MIA3, MIB1, MIB2, MICAL1, MICAL2, MICAL3, MICALL1, MICALL2, MICB, MICOS10, MICOS10-NBL1, MICOS13,
MICU1, MICU2, MICU3, MID1, MID1IP1, MID2, MIDEAS, MIDN, MIEF1, MIEF2, MIEN1, MIER1, MIER2, MIER3, MIF, MIF4GD, MIGA1, MIGA2, MIIP, MILR1, MIMS1, MIMS2, MINAR1, MINDY1, MINDY2,
MINDY3, MINDY4, MINK1, MINPP1, MIOS, MIP, MIPEP, MIPOL1, MIR1915HG, MIR9-1HG, MIS12, MIS18A, MIS18BP1, MISFA, MISO1, MISP3, MITD1, MITF, MIX23, MIXL1, MKI67, MKKS, MKLN1, MKNK1, MKNK2,
MKRN1, MKRN2, MKRN2OS, MKRN3, MKS1, MKX, MLC1, MLEC, MLF1, MLF2, MLH1, MLH3, MLIP, MLKL, MLLT1, MLLT10, MLLT3, MLLT6, MLNR, MLST8, MLX, MLXIP, MLXIPL, MLYCD, MMAB,
MMACHC, MMADHC, MMD, MME, MMGT1, MMP11, MMP12, MMP13, MMP14, MMP15, MMP16, MMP17, MMP19, MMP2, MMP20, MMP24OS, MMP25, MMP28, MMP7, MMP8, MMP9, MMRN2, MMS19, MMS22L, MMUT,
MN1, MNAT1, MND1, MNDA, MNMIP1, MNS1, MNT, MNX1, MOAP1, MOB1A, MOB1B, MOB2, MOB3A, MOB3B, MOB3C, MOB4, MOCOS, MOCS1, MOCS2, MOCS3, MOG, MOGAT1, MOGAT3, MOGS, MOK,
MON1A, MON1B, MON2, MORC2, MORC3, MORC4, MORF4L1, MORF4L2, MORN1, MORN2, MORN3, MORN4, MORN5, MOSMO, MOSPD1, MOSPD2, MOSPD3, MOV10, MOV10L1, MOXD1, MPC1, MPC2, MPDU1, MPDZ, MPEG1,
MPG, MPHOSPH10, MPHOSPH6, MPHOSPH8, MPHOSPH9, MPI, MPIG6B, MPL, MPLKIP, MPND, MPO, MPP2, MPP3, MPP4, MPP7, MPPE1, MPPED2, MPRIP, MPST, MPV17, MPV17L, MPV17L2, MPZ, MPZL1, MPZL2,
MPZL3, MR1, MRAP, MRAP2, MRAS, MRC2, MRE11, MREG, MRFAP1, MRFAP1L1, MRGBP, MRI1, MRM1, MRM2, MRM3, MRNIP, MRO, MROH1, MROH5, MROH6, MROH7, MROH8, MRPL1, MRPL10, MRPL11,
MRPL12, MRPL13, MRPL14, MRPL15, MRPL16, MRPL17, MRPL18, MRPL19, MRPL2, MRPL20, MRPL21, MRPL22, MRPL24, MRPL27, MRPL28, MRPL3, MRPL30, MRPL32, MRPL33, MRPL34, MRPL35, MRPL36, MRPL37, MRPL38, MRPL39,
MRPL4, MRPL40, MRPL41, MRPL43, MRPL44, MRPL45, MRPL46, MRPL47, MRPL48, MRPL49, MRPL50, MRPL51, MRPL52, MRPL53, MRPL54, MRPL55, MRPL57, MRPL58, MRPL9, MRPS10, MRPS11, MRPS12, MRPS14, MRPS15, MRPS16,
MRPS17, MRPS18A, MRPS18B, MRPS18C, MRPS2, MRPS21, MRPS22, MRPS23, MRPS24, MRPS25, MRPS26, MRPS27, MRPS28, MRPS30, MRPS31, MRPS33, MRPS34, MRPS35, MRPS5, MRPS6, MRPS7, MRPS9, MRRF, MRS2, MRTFA,
MRTFB, MRTO4, MS4A1, MS4A14, MS4A3, MS4A4A, MS4A6A, MS4A7, MSANTD1, MSANTD2, MSANTD3, MSANTD4, MSC, MSH2, MSH3, MSH4, MSH5, MSH6, MSI2, MSL1, MSL2, MSL3, MSLN, MSLNL, MSMO1,
MSMP, MSN, MSR1, MSRA, MSRB1, MSRB2, MSRB3, MSS51, MST1, MST1R, MSTO1, MSX1, MSX2, MT-ATP6, MT-CO1, MT-CO2, MT-CO3, MT-CYB, MT-ND1, MT-ND2, MT-ND3, MT-ND4, MT-ND4L, MT-ND5, MT-ND6,
MT1E, MT1F, MT1G, MT1X, MT2A, MTA1, MTA2, MTA3, MTAP, MTARC1, MTARC2, MTBP, MTCH1, MTCH2, MTCL1, MTCL2, MTCL3, MTCP1, MTDH, MTERF1, MTERF2, MTERF3, MTERF4, MTF1, MTF2,
MTFMT, MTFP1, MTFR1, MTFR1L, MTFR2, MTG1, MTG2, MTHFD1, MTHFD1L, MTHFD2, MTHFD2L, MTHFR, MTHFS, MTHFSD, MTIF2, MTIF3, MTLN, MTM1, MTMR1, MTMR10, MTMR11, MTMR12, MTMR14, MTMR2, MTMR3,
MTMR4, MTMR7, MTMR8, MTMR9, MTNAP1, MTO1, MTOR, MTPAP, MTPN, MTR, MTRES1, MTREX, MTRF1, MTRF1L, MTRFR, MTRNR2L8, MTRR, MTSS1, MTSS2, MTTP, MTURN, MTUS1, MTUS2, MTX1, MTX2,
MTX3, MUC1, MUC12, MUC13, MUC15, MUC20, MUC3A, MUCL1, MUL1, MUS81, MUSK, MUTYH, MVB12A, MVB12B, MVD, MVK, MVP, MX1, MX2, MXD1, MXD3, MXD4, MXI1, MXRA7, MXRA8,
MYADM, MYB, MYBBP1A, MYBL1, MYBL2, MYBPC1, MYBPH, MYBPHL, MYC, MYCBP, MYCBP2, MYCBPAP, MYCL, MYCN, MYD88, MYDGF, MYEF2, MYEOV, MYG1, MYH10, MYH11, MYH14, MYH7, MYH7B, MYH9,
MYL1, MYL10, MYL11, MYL12A, MYL12B, MYL2, MYL4, MYL5, MYL6, MYL6B, MYL9, MYLIP, MYLK, MYLK3, MYLK4, MYMX, MYNN, MYO10, MYO15A, MYO15B, MYO18A, MYO18B, MYO19, MYO1A, MYO1B,
MYO1C, MYO1D, MYO1E, MYO1F, MYO1G, MYO1H, MYO3A, MYO5A, MYO5B, MYO5C, MYO6, MYO7A, MYO7B, MYO9A, MYO9B, MYOCD, MYOF, MYOM1, MYOM2, MYOM3, MYORG, MYOZ1, MYPN, MYPOP, MYRIP,
MYSM1, MYT1L, MYZAP, MZB1, MZF1, MZT1, MZT2A, MZT2B, N4BP1, N4BP2, N4BP2L1, N4BP2L2, N4BP3, NAA10, NAA15, NAA16, NAA20, NAA25, NAA30, NAA35, NAA38, NAA40, NAA50, NAA60, NAA80,
NAAA, NAALAD2, NAALADL2, NAB1, NAB2, NABP1, NABP2, NACA, NACAD, NACC1, NACC2, NADK, NADK2, NADSYN1, NAE1, NAF1, NAGA, NAGK, NAGLU, NAGPA, NAGS, NAIF1, NALCN, NALF1, NALF2,
NAMPT, NANOS1, NANOS3, NANP, NANS, NAP1L1, NAP1L3, NAP1L4, NAPA, NAPB, NAPEPLD, NAPG, NAPRT, NARF, NARS1, NARS2, NASP, NAT1, NAT10, NAT14, NAT2, NAT9, NATD1, NAV1, NAV2,
NAV3, NAXD, NAXE, NBAS, NBDY, NBEA, NBEAL1, NBEAL2, NBL1, NBN, NBPF1, NBPF11, NBPF12, NBPF14, NBPF15, NBPF19, NBPF26, NBPF3, NBPF9, NBR1, NCALD, NCAM1, NCAM2, NCAPD2, NCAPD3,
NCAPG, NCAPG2, NCAPH, NCAPH2, NCBP1, NCBP2, NCBP2AS2, NCBP2L, NCBP3, NCDN, NCEH1, NCF2, NCF4, NCK1, NCK2, NCKAP1, NCKAP1L, NCKAP5, NCKAP5L, NCKIPSD, NCLN, NCOA1, NCOA2, NCOA3, NCOA4,
NCOA5, NCOA6, NCOA7, NCOR1, NCOR2, NCR3, NCR3LG1, NCS1, NCSTN, NDC1, NDC80, NDE1, NDEL1, NDFIP1, NDFIP2, NDN, NDNF, NDOR1, NDRG1, NDRG2, NDRG3, NDRG4, NDST1, NDST2, NDUFA1,
NDUFA10, NDUFA11, NDUFA12, NDUFA13, NDUFA2, NDUFA3, NDUFA5, NDUFA6, NDUFA7, NDUFA8, NDUFA9, NDUFAB1, NDUFAF1, NDUFAF2, NDUFAF3, NDUFAF4, NDUFAF5, NDUFAF6, NDUFAF7, NDUFAF8, NDUFB1, NDUFB10, NDUFB11, NDUFB2, NDUFB3,
NDUFB4, NDUFB5, NDUFB6, NDUFB7, NDUFB8, NDUFB9, NDUFC1, NDUFC2, NDUFC2-KCTD14, NDUFS1, NDUFS2, NDUFS3, NDUFS4, NDUFS5, NDUFS6, NDUFS7, NDUFS8, NDUFV1, NDUFV2, NDUFV3, NEB, NEBL, NECAB2, NECAB3, NECAP1,
NECAP2, NECTIN1, NECTIN2, NECTIN3, NECTIN4, NEDD1, NEDD4, NEDD4L, NEDD8, NEDD8-MDP1, NEDD9, NEFL, NEGR1, NEIL1, NEIL2, NEIL3, NEK1, NEK10, NEK11, NEK2, NEK3, NEK4, NEK5, NEK6, NEK7,
NEK8, NEK9, NELFA, NELFB, NELFCD, NELFE, NELL2, NEMF, NEMP1, NEMP2, NENF, NEO1, NES, NET1, NETO2, NEU1, NEU3, NEURL1, NEURL2, NEURL3, NEURL4, NEUROD4, NEUROG1, NEUROG2, NEUROG3,
NEXN, NF1, NF2, NFAM1, NFASC, NFAT5, NFATC1, NFATC2, NFATC2IP, NFATC3, NFATC4, NFE2, NFE2L1, NFE2L2, NFE2L3, NFIA, NFIB, NFIC, NFIL3, NFIX, NFKB1, NFKB2, NFKBIA, NFKBIB, NFKBID,
NFKBIE, NFKBIL1, NFKBIZ, NFRKB, NFS1, NFU1, NFX1, NFXL1, NFYA, NFYB, NFYC, NGDN, NGEF, NGFR, NGLY1, NGRN, NHEJ1, NHERF1, NHERF2, NHLH1, NHLRC1, NHLRC2, NHLRC3, NHLRC4, NHP2,
NHS, NHSL1, NHSL3, NIBAN1, NIBAN2, NIBAN3, NICN1, NICOL1, NID1, NID2, NIF3L1, NIFK, NIN, NINJ1, NINJ2, NINL, NIP7, NIPA1, NIPA2, NIPAL1, NIPAL2, NIPAL3, NIPBL, NIPSNAP1, NIPSNAP2,
NIPSNAP3A, NIPSNAP3B, NISCH, NIT1, NIT2, NKAIN1, NKAIN2, NKAIN4, NKAP, NKAPD1, NKD1, NKG7, NKIRAS1, NKIRAS2, NKPD1, NKRF, NKTR, NKX2-3, NKX3-1, NKX3-2, NKX6-1, NLE1, NLGN1, NLGN2, NLK,
NLN, NLRC3, NLRC4, NLRC5, NLRP1, NLRP10, NLRP11, NLRP12, NLRP14, NLRP2, NLRP3, NLRP4, NLRX1, NMB, NMBR, NMD3, NME1, NME2, NME3, NME4, NME5, NME6, NME7, NME9, NMI,
NMNAT1, NMNAT2, NMNAT3, NMRAL1, NMRK1, NMT1, NMT2, NMU, NMUR1, NNMT, NNT, NOA1, NOAZFP, NOB1, NOC2L, NOC3L, NOC4L, NOCT, NOD1, NOD2, NODAL, NOG, NOL10, NOL11, NOL12,
NOL3, NOL4, NOL4L, NOL6, NOL7, NOL8, NOL9, NOLC1, NOM1, NOMO1, NOMO2, NOMO3, NONO, NOP10, NOP14, NOP16, NOP2, NOP53, NOP56, NOP58, NOP9, NOPCHAP1, NOS1AP, NOS3, NOSIP,
NOSTRIN, NOTCH1, NOTCH2, NOTCH2NLA, NOTCH3, NOTUM, NOVA1, NOVA2, NOX4, NOX5, NOXA1, NOXO1, NPAS1, NPAS2, NPAS3, NPAS4, NPAT, NPBWR2, NPC1, NPC2, NPDC1, NPEPL1, NPEPPS, NPFFR2, NPHP1,
NPHP3, NPHP4, NPHS1, NPIPB2, NPIPB8, NPL, NPLOC4, NPM1, NPM3, NPNT, NPPB, NPR1, NPR3, NPRL2, NPRL3, NPTN, NPTX1, NPTX2, NPTXR, NPW, NPY, NPY2R, NQO1, NQO2, NR1D1,
NR1D2, NR1H2, NR1H3, NR1I2, NR2C1, NR2C2, NR2C2AP, NR2E3, NR2F1, NR2F2, NR2F6, NR3C1, NR3C2, NR4A1, NR4A2, NR4A3, NR6A1, NRARP, NRAS, NRBF2, NRBP1, NRBP2, NRCAM, NRDC, NRDE2,
NREP, NRF1, NRG1, NRG2, NRG4, NRGN, NRIP1, NRIP3, NRL, NRM, NRN1, NRN1L, NRP1, NRP2, NRROS, NRSN1, NRSN2, NRXN1, NRXN2, NRXN3, NSA2, NSD1, NSD2, NSD3, NSDHL,
NSFL1C, NSG2, NSL1, NSMAF, NSMCE1, NSMCE2, NSMCE3, NSMCE4A, NSMF, NSRP1, NSUN2, NSUN3, NSUN4, NSUN5, NSUN6, NSUN7, NT5C, NT5C1A, NT5C2, NT5C3A, NT5C3B, NT5DC1, NT5DC2, NT5DC3, NT5DC4,
NT5E, NT5M, NTAN1, NTAQ1, NTF3, NTF4, NTHL1, NTMT1, NTN1, NTN4, NTNG1, NTNG2, NTPCR, NTRK1, NTRK2, NTRK3, NTS, NTSR1, NUAK1, NUAK2, NUB1, NUBP1, NUBP2, NUBPL, NUCB1,
NUCB2, NUCKS1, NUCLEOLIN, NUDC, NUDCD1, NUDCD2, NUDCD3, NUDT1, NUDT10, NUDT11, NUDT12, NUDT13, NUDT14, NUDT15, NUDT16, NUDT16L1, NUDT17, NUDT18, NUDT19, NUDT2, NUDT21, NUDT22, NUDT3, NUDT4, NUDT4B,
NUDT5, NUDT6, NUDT7, NUDT8, NUDT9, NUF2, NUFIP1, NUFIP2, NUGGC, NUMA1, NUMB, NUMBL, NUP107, NUP133, NUP153, NUP155, NUP160, NUP188, NUP205, NUP210, NUP210L, NUP214, NUP35, NUP37, NUP42,
NUP43, NUP50, NUP54, NUP58, NUP62, NUP62CL, NUP85, NUP88, NUP93, NUP98, NUPR1, NUS1, NUSAP1, NUTF2, NUTM1, NVL, NWD1, NXF1, NXN, NXNL2, NXPE2, NXPE3, NXPH1, NXPH3, NXPH4,
NXT1, NXT2, NYAP1, NYAP2, NYNRIN, OAF, OARD1, OAS1, OAS2, OAS3, OASL, OAT, OAZ1, OAZ2, OAZ3, OBI1, OBP2A, OBSCN, OBSCN-AS1, OBSL1, OC90, OCC1, OCEL1, OCIAD1, OCIAD2,
OCLN, OCRL, OCSTAMP, ODAD1, ODAD3, ODAD4, ODAPH, ODC1, ODF2, ODF2L, ODR4, OFD1, OGA, OGDH, OGDHL, OGFOD1, OGFOD2, OGFOD3, OGFR, OGFRL1, OGG1, OGN, OGT, OIP5, OLA1,
OLAH, OLFM1, OLFM2, OLFM3, OLFML2A, OLFML2B, OLFML3, OLIG1, OLR1, OMA1, OMG, ONECUT1, ONECUT2, ONECUT3, OPA1, OPA3, OPHN1, OPLAH, OPN3, OPRL1, OPRM1, OPTN, OR10K2, OR1J4, OR1L4,
OR1L6, OR2A7, OR2AE1, OR2AT4, OR2H1, OR4F6, OR51B5, OR51E2, OR51F2, OR51Q1, OR52H1, OR52J3, OR56A4, OR56B1, OR5AU1, OR6P1, OR7A5, ORAI1, ORAI2, ORAI3, ORC1, ORC2, ORC3, ORC4, ORC5,
ORC6, ORM1, ORMDL1, ORMDL2, ORMDL3, OS9, OSBP, OSBP2, OSBPL10, OSBPL11, OSBPL1A, OSBPL2, OSBPL3, OSBPL5, OSBPL6, OSBPL7, OSBPL8, OSBPL9, OSCAR, OSCP1, OSER1, OSGEP, OSGEPL1, OSGIN1, OSGIN2,
OSM, OSMR, OSR2, OST4, OSTC, OSTF1, OSTM1, OTOGL, OTOP2, OTUB1, OTUB2, OTUD1, OTUD3, OTUD4, OTUD5, OTUD6B, OTUD7A, OTUD7B, OTULIN, OTULINL, OTX1, OVCA2, OVGP1, OVOL2, OXA1L,
OXCT1, OXLD1, OXNAD1, OXR1, OXSM, OXSR1, OXTR, P2RX1, P2RX4, P2RX5, P2RX6, P2RX7, P2RY1, P2RY11, P2RY12, P2RY14, P2RY6, P2RY8, P3H1, P3H2, P3H3, P3H4, P4HA1, P4HA2, P4HB,
P4HTM, PA2G4, PAAF1, PAAT, PABIR1, PABIR2, PABIR3, PABPC1, PABPC1L, PABPC4, PABPC4L, PABPN1, PACC1, PACRG, PACRGL, PACS1, PACS2, PACSIN1, PACSIN2, PACSIN3, PADI1, PADI2, PADI4, PAEP, PAF1,
PAFAH1B1, PAFAH1B2, PAFAH1B3, PAFAH2, PAG1, PAGR1, PAH, PAICS, PAIP1, PAIP2, PAIP2B, PAK1, PAK1IP1, PAK2, PAK4, PAK5, PAK6, PALB2, PALD1, PALLD, PALM, PALM2AKAP2, PALM3, PALMD, PALS1,
PALS2, PAM, PAM16, PAMR1, PAN2, PAN3, PANK1, PANK2, PANK3, PANK4, PANO1, PANX1, PANX2, PAOX, PAPLN, PAPOLA, PAPOLB, PAPOLG, PAPPA, PAPSS1, PAPSS2, PAQR3, PAQR4, PAQR5, PAQR6,
PAQR8, PAQR9, PARD3, PARD3B, PARD6A, PARD6B, PARG, PARK7, PARL, PARN, PARP1, PARP10, PARP11, PARP12, PARP14, PARP15, PARP16, PARP2, PARP3, PARP4, PARP6, PARP8, PARP9, PARPBP, PARS2,
PARVA, PARVB, PARVG, PASK, PATJ, PATL1, PATL2, PATZ1, PAWR, PAX3, PAX5, PAX6, PAX8, PAX9, PAXBP1, PAXIP1, PAXX, PBDC1, PBK, PBLD, PBRM1, PBX1, PBX2, PBX3, PBX4,
PBXIP1, PC, PCBD1, PCBD2, PCBP1, PCBP2, PCBP3, PCBP4, PCCA, PCCB, PCDH1, PCDH12, PCDH17, PCDH7, PCDH8, PCDH9, PCDHAC2, PCDHB13, PCDHB16, PCDHB2, PCDHB9, PCDHGA11, PCDHGA3, PCDHGB1, PCDHGB2,
PCDHGB4, PCDHGB7, PCDHGC3, PCDHGC5, PCED1A, PCED1B, PCF11, PCGF1, PCGF2, PCGF3, PCGF5, PCGF6, PCID2, PCIF1, PCK1, PCK2, PCLAF, PCLO, PCM1, PCMT1, PCMTD1, PCMTD2, PCNA, PCNP, PCNT,
PCNX1, PCNX2, PCNX3, PCNX4, PCOLCE, PCOLCE2, PCSK1, PCSK1N, PCSK2, PCSK4, PCSK5, PCSK6, PCSK7, PCSK9, PCTP, PCYOX1, PCYOX1L, PCYT1A, PCYT2, PDAP1, PDCD10, PDCD11, PDCD2, PDCD2L, PDCD4,
PDCD5, PDCD6, PDCD6IP, PDCD7, PDCL, PDCL3, PDE10A, PDE11A, PDE12, PDE1B, PDE2A, PDE3A, PDE3B, PDE4A, PDE4B, PDE4C, PDE4D, PDE4DIP, PDE5A, PDE6D, PDE6G, PDE7A, PDE7B, PDE8A, PDE9A,
PDF, PDGFA, PDGFB, PDGFC, PDGFD, PDGFRB, PDHA1, PDHB, PDHX, PDIA3, PDIA4, PDIA5, PDIA6, PDIK1L, PDK1, PDK2, PDK3, PDK4, PDLIM1, PDLIM2, PDLIM3, PDLIM4, PDLIM5, PDLIM7, PDP1,
PDP2, PDPK1, PDPN, PDPR, PDRG1, PDS5A, PDS5B, PDSS1, PDSS2, PDXDC1, PDXK, PDXP, PDZD11, PDZD2, PDZD4, PDZD7, PDZD8, PDZD9, PDZK1, PDZK1IP1, PDZRN4, PEA15, PEAK1, PEAK3, PEAR1,
PEBP1, PEBP4, PECAM1, PECR, PEDS1, PEDS1-UBE2V1, PEF1, PEG10, PEG3, PELI1, PELI2, PELI3, PELO, PELP1, PEMT, PENK, PEPD, PER1, PER2, PER3, PERP, PES1, PET100, PET117, PEX1,
PEX10, PEX11A, PEX11B, PEX11G, PEX12, PEX13, PEX14, PEX16, PEX19, PEX2, PEX26, PEX3, PEX39, PEX5, PEX5L, PEX6, PEX7, PFAS, PFDN1, PFDN2, PFDN4, PFDN5, PFDN6, PFKFB2, PFKFB3,
PFKFB4, PFKL, PFKM, PFKP, PFN1, PFN2, PFN4, PGA3, PGAM1, PGAM2, PGAM5, PGAP1, PGAP2, PGAP3, PGAP4, PGAP6, PGBD1, PGBD2, PGBD3, PGBD4, PGBD5, PGC, PGCKA1, PGD, PGF,
PGGHG, PGGT1B, PGK1, PGLS, PGM1, PGM2, PGM2L1, PGM3, PGM5, PGP, PGPEP1, PGPEP1L, PGR, PGRMC2, PGS1, PHACTR1, PHACTR2, PHACTR3, PHACTR4, PHAF1, PHAX, PHB1, PHB2, PHC1, PHC2,
PHC3, PHETA1, PHF1, PHF10, PHF11, PHF12, PHF13, PHF14, PHF19, PHF2, PHF20, PHF20L1, PHF21A, PHF21B, PHF23, PHF24, PHF3, PHF5A, PHF6, PHF7, PHF8, PHGDH, PHIP, PHKA1, PHKA2,
PHKB, PHKG1, PHKG2, PHLDA1, PHLDA2, PHLDA3, PHLDB1, PHLDB2, PHLDB3, PHLPP1, PHLPP2, PHOSPHO1, PHOSPHO2, PHPT1, PHRF1, PHTF1, PHTF2, PHYH, PHYHD1, PHYHIP, PHYHIPL, PHYKPL, PI16, PI3, PI4K2A
